# UGUGCGG

Organism: Mus musculus
Source: miEAA, miRBase Seed family mature

microRNAs (1):
mmu-miR-147-3p
